Gene list: cobalamin
Species: Homo sapiens
Database: Harmonizome dataset GeneRIF Biological Term Annotations
Description: A cobalt-corrinoid hexaamide that is cobalamin with the oxidation state of the central cobalt atom unspecified. (Chemical Entities of Biological Interest Ontology, CHEBI_30411)
Set type: biological term
Association: gene-biological term associations from literature-supported statements describing functions of genes
Measurement: association by literature curation

Genes (13):
- ABCC1 (ATP binding cassette subfamily C member 1 (ABCC1 blood group))
- AMN (amnion associated transmembrane protein)
- CBLIF (cobalamin binding intrinsic factor)
- CD320 (CD320 molecule)
- CUBN (cubilin)
- LMBRD1 (LMBR1 domain containing 1)
- MMAB (metabolism of cobalamin associated B)
- MMACHC (metabolism of cobalamin associated C)
- MTHFR (methylenetetrahydrofolate reductase)
- MTR (5-methyltetrahydrofolate-homocysteine methyltransferase)
- MTRR (5-methyltetrahydrofolate-homocysteine methyltransferase reductase)
- TCN1 (transcobalamin 1)
- TCN2 (transcobalamin 2)
